Organism: Canis lupus familiaris
Source: miRDB v6.0
Method: targets predicted by MirTarget, scored from 50 to 100; a score above 80 is most likely real

Predicted targets, score 80 to 90 (37):
- SUN2 (Sad1 and UNC84 domain containing 2)
- NOPCHAP1 (NOP protein chaperone 1)
- DGKH (diacylglycerol kinase eta)
- RAD18 (RAD18 E3 ubiquitin protein ligase)
- TEX50 (testis expressed 50)
- TFEC (transcription factor EC)
- C11H5orf15 (chromosome 11 C5orf15 homolog)
- STK40 (serine/threonine kinase 40)
- ADD1 (adducin 1)
- HAT1 (histone acetyltransferase 1)
- ZNF689 (zinc finger protein 689)
- CYP7B1 (cytochrome P450 family 7 subfamily B member 1)
- SLC39A6 (solute carrier family 39 member 6)
- ARMC10 (armadillo repeat containing 10)
- SORBS1 (sorbin and SH3 domain containing 1)
- KDM6A (lysine demethylase 6A)
- DNAJC28 (DnaJ heat shock protein family (Hsp40) member C28)
- INO80D (INO80 complex subunit D)
- WTAP (WT1 associated protein)
- C4H1orf198 (chromosome 4 C1orf198 homolog)
- OTULINL (OTU deubiquitinase with linear linkage specificity like)
- CSMD3 (CUB and Sushi multiple domains 3)
- CD274 (CD274 molecule)
- SUB1 (SUB1 regulator of transcription)
- HARBI1 (harbinger transposase derived 1)
- ANKRD39 (ankyrin repeat domain 39)
- BACH2 (BTB domain and CNC homolog 2)
- CSE1L (chromosome segregation 1 like)
- QSER1 (glutamine and serine rich 1)
- PDZD7 (PDZ domain containing 7)
- MEIS2 (Meis homeobox 2)
- UGT8 (UDP glycosyltransferase 8)
- RBM15B (RNA binding motif protein 15B)
- ACLY (ATP citrate lyase)
- UBE2V2 (ubiquitin conjugating enzyme E2 V2)
- NEK4 (NIMA related kinase 4)
- ZNF582 (zinc finger protein 582)

Predicted targets, score 90 to 100 (21):
RAB29 ACP7 UQCC3 FBN1 CALCR RAD52 ZNF875 SLPI ADAMTS17 UNC5D LRRC59 TRAT1 HIPK3 PUM2 BDP1 LOC106557476 SGK2 ZBTB18 HAUS2 MAP4K3 PIGB

Transcript models since retired from RefSeq, score 80 or more (114):
XM_005615931 XM_005615932 XM_005615933 XM_005615934 XM_005615935 XM_005615936 XM_005615937 XM_005616605 XM_005616636 XM_005618830 XM_005618831 XM_005620455 XM_005622961 XM_005627034 XM_005627035 XM_005627037 XM_005627039 XM_005627188 XM_005628749 XM_005628750 XM_005628752 XM_005628756 XM_005630168 XM_005630373 XM_005630374
XM_005630829 XM_005631139 XM_005632220 XM_005633820 XM_005633847 XM_005633933 XM_005633934 XM_005634690 XM_005635081 XM_005635148 XM_005635150 XM_005635151 XM_005637351 XM_005637355 XM_005637954 XM_005637955 XM_005638016 XM_005638018 XM_005638219 XM_005638868 XM_005638869 XM_005639448 XM_005639449 XM_005640478 XM_005640572
XM_005641004 XM_005641005 XM_005641006 XM_005641007 XM_005641008 XM_014106317 XM_014106318 XM_014106319 XM_014106321 XM_014107174 XM_014108348 XM_014108349 XM_014108793 XM_014108796 XM_014108798 XM_014108800 XM_014108801 XM_014108802 XM_014108803 XM_014108804 XM_014108805 XM_014108806 XM_014108966 XM_014108968 XM_014109379
XM_014109519 XM_014109521 XM_014109602 XM_014111020 XM_014111116 XM_014112382 XM_014112546 XM_014112547 XM_014112548 XM_014112549 XM_014112550 XM_014112878 XM_014116482 XM_014116483 XM_014118027 XM_014118028 XM_014118154 XM_014118155 XM_014118166 XM_014118524 XM_014118582 XM_014118583 XM_014118584 XM_014118585 XM_014118586
XM_014118587 XM_014118588 XM_014118838 XM_014119153 XM_014120352 XM_014121321 XM_014121409 XM_014121410 XM_532635 XM_536508 XM_536512 XM_547497 XM_852092 XM_853830

microRNA: cfa-miR-758
